microRNA set: Sirt1
Species: Rattus norvegicus
Database: miEAA, TransmiR Transcription factors precursor

microRNAs (1):
- rno-mir-124-1
